Set: Atrichia with papular lesions ORPHA:86819
Species: Homo sapiens
Database: Enrichr library Orphanet Augmented 2021
Set type: genes associated with a disease
Resource: http://www.orphadata.org/

Genes (101):
TNS2, BDKRB2, CKMT1A, FKBP9, LAMA3, PLCD3, TRIM29, CDC42EP4, ALDH1A3, SEMA3F, NGEF, MISP, EPB41L1, MICALL2, EMP2, SFN, GTF2IRD1, NBL1, SEMA3B, BCAR1, HSPA12A, LRP11, ASS1, KRT80, SERTAD4,
FERMT1, PTPRU, SEZ6L2, ARHGEF37, YAP1, CDR2L, TEAD1, LAMA5, GPC1, ANTXR1, RTKN, KRT16, CTTN, AHNAK2, PACSIN3, PTPRF, CNOT12, CYP26B1, RHBDF1, NOL3, S100A14, FXYD3, SCARA3, EPB41L4B, COL7A1,
KIAA1217, NHSL3, PKP1, CCNO, CEP170B, KITLG, KRT17, SOX9, ARHGAP39, GJB3, PTPN21, CKMT1B, S100A16, ARHGEF17, COL16A1, GNA11, SRRM3, AMOTL2, DAB2IP, TMEM54, ITGB4, KCNIP3, COL12A1, ARHGEF28, NPAS2,
NCKAP1, SYT7, DDR1, MTSS2, GNG12, PLXNB3, PKP3, KCNK1, PHLDA3, HR, PITPNM3, PARVA, EGFR, TANC1, LURAP1L, PLXNB1, NFIB, DOCK1, ADCY6, EPN3, LRP4, HSPB8, IGSF3, ITGA3, FAT1,
CASKIN2
